# nuclear-transcribed mRNA catabolic process, no-go decay

Organism: Macaca mulatta
Source: Gene Ontology annotations
Aspect: biological process
Evidence codes: IBA biological aspect of ancestor; IEA electronic annotation

The chemical reactions and pathways resulting in the breakdown of the transcript body of a nuclear-transcribed mRNA with stalls in translation elongation.

Genes annotated directly (1):
- PELO (pelota mRNA surveillance and ribosome rescue factor): involved in, IBA; IEA

Genes annotated directly: involved in, IEA (5):
CNOT6, CSDE1, HBS1L, PDE6C, TESK1

Identifier: GO:0070966
Synonyms: no-go decay; no-go mRNA decay; nuclear-transcribed mRNA breakdown, no-go decay; nuclear-transcribed mRNA catabolism, no-go decay; nuclear-transcribed mRNA degradation, no-go decay
Parent terms: is a nuclear-transcribed mRNA catabolic process
